# E2F2 (E2F transcription factor 2)

Organism: Homo sapiens
Source: ChEA3 tissue library, other lower GI
Content: genes co-expressed with the factor in samples of this tissue

Co-expressed genes (300):
ZNF843, RFC2, RP4-539M6.19, SLC25A39, RALY, TRPM2, CHAF1A, DNMT1, TIMM50, HNRNPM, SDCCAG8, RNF8, ITGA2B, HPCA, CREB3L4, ARHGAP8, IDH2, EIF3C, TIPE1, BCAP31, CLPTM1L, H2AX, DTX2, C2orf68, CA5A,
ATAD3A, KIF2C, NCALD, PKMYT1, AP5S1, ATP5F1D, PIDD1, EMX2, FANCA, CACNG8, EFNA4, EBP, RP3-454G6.2, MYBL2, BIRC5, RNASEH2A, MARCHF10, POMGNT1, PI4KB, MRPL41, TMSB10, ATP1A4, DMC1, ARFGAP2, PSMG3,
NPDC1, SPC24, HMGB1P5, H2AC20, GTSE1, AL354828.2, PPM1G, POLD3, ECI1, EIF2S2, H3-3A, GIGYF2, RASIP1, GATD1, MCM5, GLTP, DYNC2I1, ID1, RMND5B, MTFP1, C21orf58, NFKBIB, PSMC4, SNX22, CDT1,
UQCRQ, KCNG1, SYF2, AMT, TUBG1P, CHRNE, KIF22, MT-CO2, NUDT17, SPPL2B, DLX5, TNFSF13, NHERF2, MZT2A, LIG1, TRAPPC5, LSG1, SDF2L1, SMARCA4, DOC2A, S100A10, PCLAF, SPOUT1, HMOX2, CRACR2B,
MEA1, RPS7P15, RP11-111M22.2, PORCN, RPL6, IFT27, ANKRD54, NDUFV3, CDC20, DRC5, AIRIM, QTGAL, FTLP6, SPDEF, ASPSCR1, H4C3, PPP1R13L, STPG1, TCOF1, PQBP1, DDX39A, HMGN1P38, SLC75A1, CCDC24, SLC26A4,
PCCB, HSPBP1, CIMIP2C, LTO1, RANBP1, ISYNA1, GADD45GIP1, HDAC1, CETN2, LDLRAD2, EIF3CL, CPTP, PSMC3, APOBEC3D, MVK, MTG1, ADAM15, PACSIN1, MCM7, ARRDC1, CLK3, TMEM192, STUB1, ANKRD16, GIPC1,
COG8, FO538757.1, NDUFA3, GMEB1, DCXR, DKC1, BRD3, GFUS, LRTOMT, NRDE2, FAM133B, PRDX3P2, EIF5B, AC006978.6, YDJC, PABPN1, SMG9, EDF1, KRT8P28, MT-ND3, TBX6, PRELID1, ZRSR2, OCEL1, PCBD1,
CTD-2135J3.4, PPP2R1A, GNB2, AC004953.1, PDAP1, PTTG1, ENKD1, CTC-260F20.3, TOMM40, PSMC1, FBXL18, MIS18A, ARFIP2, PTMA, LSM4, RP13-608F4.5, CIAO3, NDUFS8, CYP2D7, TCF25, HROB, SERINC2, DMKN, TECR, CRELD2,
RAD9A, SKA1, SAPCD2, GBP1P1, SAXO5, CCNO, AC018463.4, ABCF1, RFX1, VMAC, CARS2, DDX51, HDHD3, SMIM22, MAP3K13, PUS1, RBM8A, NUP62, IL18BP, RP11-805F19.4, ACTBP8, SRRM1, TK1, CLEC19A, MRPL52,
CEBPZ, SFSWAP, CDK11B, KNSTRN, ANAPC16, DCST2, SGO2, LRRC36, UBE2C, SVIP, RP11-805L22.2, ASF1B, LYPD1, POC1B-GALNT4, MIF, CIMIP2A, NCAPH2, DRG1, TEDC2, XAB2, HID1, TMA7, ZNF850, COX17, FOXA2,
TUBG1, PPM1N, PHB1P15, KNOP1, VPS28, PAXX, SLC19A1, LONP1, CENPF, CORO1B, GEMIN6, DENND6B, AL049758.2, HYAL2, ZDHHC12, ZNF90, PAFAH1B3, AC008592.3, BLOC1S1, AHI1, SLC25A1, ARHGEF39, PHACTR4, METTL26, SNRNP27,
PIERCE1, RUVBL2, LRMDA, DDX18, STRA13, PDCD5, TXNDC17, CLBA1, ZSCAN5A, H2AZ1, TAF11, RGS12, THAP7, ANKRD11, PMS2P1, POLR2J3, FAM133DP, RPS3AP24, PCDHGA5, PRPF6, ENDOG, HNRNPA1P3, POLR1G, NUDC, P2RY11
